Organism: Homo sapiens
Source: MSigDB 2026.2.Hs, GO biological process

Members (12):
CSNK1D, CSNK1E, DAB2, DKK1, LBX2, MLLT3, NKD1, PLEKHA4, RSPO3, SFRP1, WNT5A, WNT5B

Gene list: GOBP_POSITIVE_REGULATION_OF_NON_CANONICAL_WNT_SIGNALING_PATHWAY
positive regulation of non-canonical Wnt signaling pathway
Exact source: GO:2000052
